Organism: Homo sapiens
Source: Gene Ontology annotations
Aspect: molecular function
Evidence codes: IBA biological aspect of ancestor; IDA direct assay; IEA electronic annotation; TAS traceable author statement

Genes annotated directly (12):
- APEX1 (apurinic/apyrimidinic endodeoxyribonuclease 1): enables, IDA PMID:15707971; IDA PMID:18973764; IDA PMID:19188445; IDA (part of telomere maintenance) PMID:24703901; 3 more
- APEX2 (apurinic/apyrimidinic endodeoxyribonuclease 2): enables, IBA
- APLF (aprataxin and PNKP like factor): enables, IDA PMID:17396150; IEA; IBA
- HMGA1 (high mobility group AT-hook 1): enables, IDA PMID:19465398
- HMGA2 (high mobility group AT-hook 2): enables, IDA PMID:19465398
- NEIL1 (nei like DNA glycosylase 1): enables, TAS; IEA; IBA
- NEIL2 (nei like DNA glycosylase 2): enables, IEA
- NEIL3 (nei like DNA glycosylase 3): enables, IDA PMID:19170771; IDA (part of single strand break repair) PMID:19170771; IEA; IBA
- NTHL1 (nth like DNA glycosylase 1): enables, IDA PMID:8990169; IDA PMID:9927729; IEA; IBA
- POLB (DNA polymerase beta): enables, TAS
- RPS3 (ribosomal protein S3): enables, IDA PMID:15707971; IDA PMID:16737853; IDA PMID:18610840; IDA PMID:19059439; 2 more
- TATDN3 (TatD DNase domain containing 3): enables, IDA PMID:36881763

Shown not to apply (1):
- HMCES (5-hydroxymethylcytosine binding, ES cell specific): enables, IDA PMID:30554877

Further genes annotated to more specific terms (4):
- ALKBH1 (alkB homolog 1, histone H2A dioxygenase)
- OGG1 (8-oxoguanine DNA glycosylase)
- XRCC5 (X-ray repair cross complementing 5)
- XRCC6 (X-ray repair cross complementing 6)

GO term: DNA-(apurinic or apyrimidinic site) endonuclease activity
Catalysis of the cleavage of the C-O-P bond in the AP site created when DNA glycosylase removes a damaged base, involved in the DNA base excision repair pathway (BER).
Identifier: GO:0003906
Synonyms: abasic deoxyendoribonuclease activity; AP deoxyendoribonuclease activity; apurinic deoxyendoribonuclease activity; apurinic/apyrimidinic endodeoxyribonuclease activity; apyrimidinic deoxyendoribonuclease activity; deoxyribonuclease (apurinic or apyrimidinic) activity
Parent terms: is a DNA endonuclease activity
Child terms with annotated genes: class II DNA-(apurinic or apyrimidinic site) endonuclease activity (1); class I DNA-(apurinic or apyrimidinic site) endonuclease activity (10)
